Organism: Xenopus tropicalis
Source: Gene Ontology annotations
Aspect: molecular function
Evidence codes: IBA biological aspect of ancestor

Genes annotated directly (3):
- sgms2 (sphingomyelin synthase 2): enables, IBA
- sgms1 (sphingomyelin synthase 1): enables, IBA
- samd8 (sterile alpha motif domain containing 8): enables, IBA

GO term: ceramide cholinephosphotransferase activity
Catalysis of the reaction: CDP-choline + ceramide = CMP + H+ + sphingomyelin.
Identifier: GO:0047493
Parent terms: is a phosphotransferase activity, for other substituted phosphate groups
